Organism: Homo sapiens
Source: Enrichr library Metabolomics Workbench Metabolites 2022
Set type: enzymes and proteins linked to a metabolite
Resource: https://www.metabolomicsworkbench.org/

Genes (12):
KDSR, ASAH2, ASAH1, CERS3, CERS6, SPHK2, CERS5, SGPP2, CERS2, SPHK1, CERS1, SGPP1

Gene list: Sphinganine
